# Regulation of TP53 Degradation

Organism: Homo sapiens
Source: miEAA, miRPathDB Reactome mature

microRNAs (48):
- hsa-miR-100-5p
- hsa-miR-106a-5p
- hsa-miR-10b-5p
- hsa-miR-125a-5p
- hsa-miR-126-3p
- hsa-miR-130a-3p
- hsa-miR-133b
- hsa-miR-143-3p
- hsa-miR-16-5p
- hsa-miR-184
- hsa-miR-185-5p
- hsa-miR-18a-5p
- hsa-miR-2054
- hsa-miR-21-5p
- hsa-miR-222-3p
- hsa-miR-223-3p
- hsa-miR-24-3p
- hsa-miR-29a-3p
- hsa-miR-29b-3p
- hsa-miR-29c-3p
- hsa-miR-301a-3p
- hsa-miR-301b-3p
- hsa-miR-31-3p
- hsa-miR-345-3p
- hsa-miR-361-5p
- hsa-miR-365a-3p
- hsa-miR-3666
- hsa-miR-376c-3p
- hsa-miR-4288
- hsa-miR-4295
- hsa-miR-454-3p
- hsa-miR-4639-5p
- hsa-miR-4661-3p
- hsa-miR-4725-5p
- hsa-miR-4756-3p
- hsa-miR-632
- hsa-miR-6505-5p
- hsa-miR-6508-5p
- hsa-miR-651-3p
- hsa-miR-653-5p
- hsa-miR-654-3p
- hsa-miR-6716-5p
- hsa-miR-7973
- hsa-miR-8067
- hsa-miR-8068
- hsa-miR-92a-1-5p
- hsa-miR-935
- hsa-miR-99a-5p
